# Intellectual disability-nasal speech-craniofacial dysmorphism syndrome due to CNOT2 mutation

Organism: Homo sapiens
Source: Orphanet rare diseases and associated genes

Associated genes (1):
- CNOT2 (CCR4-NOT transcription complex subunit 2): disease-causing germline mutation(s), PMID:36224108

Identifier: ORPHA:697764
Parent terms: is a Intellectual disability-nasal speech-craniofacial dysmorphism syndrome
